microRNA set: Fbn1
Species: Mus musculus
Database: miEAA, miRTarBase mature

microRNAs (3):
- mmu-miR-124-3p
- mmu-miR-29a-3p
- mmu-miR-29b-3p
